microRNA family (representative): cel-miR-1829b
Species: Caenorhabditis elegans
Database: TargetScan Worm 6.2
Method: predicted from conserved seed matches in 3' UTRs; 8mer sites are usually the strongest, then 7mer-m8 and 7mer-A1

Predicted targets with a conserved site (22):
- adm-4 (Disintegrin and metalloproteinase domain-containing protein 17 homolog)
- C44C10.9 (CX domain-containing protein;Microtubule-associated protein Jupiter)
- cal-4 (EF-hand domain-containing protein)
- dve-1 (Homeobox protein dve-1)
- erp72
- frm-10 (FERM domain-containing protein 8)
- idha-1 (putative isocitrate dehydrogenase)
- ifet-1 (Translational repressor ifet-1)
- nep-21 (Neprilysin-2;Neprilysin-21)
- pmp-3 (ATP-binding cassette sub-family D member 4)
- ppfr-1 (Serine/threonine-protein phosphatase 4 regulatory subunit 1)
- R11A5.6 (uncharacterized protein)
- rho-1 (Ras-like GTP-binding protein rhoA)
- scbp-2 (Ribosomal protein eL8/eL30/eS12/Gadd45 domain-containing protein)
- syx-3 (Putative syntaxin-3)
- tmem-184 (Transmembrane protein 184B)
- tram-1 (Translocating chain-associated membrane protein)
- tsp-15 (Tetraspanin-15)
- ttr-14 (Transthyretin-like family protein)
- Y42H9AR.1 (PDZ GRASP-type domain-containing protein)
- ZC239.13 (BTB domain-containing protein;Potassium channel tetramerization-type BTB domain-containing protein)
- ZK1321.4 (PDZ domain-containing protein)
